microRNA set: negative regulation of long-chain fatty acid import across plasma membrane (GO:0010748)
Species: Mus musculus
Database: miEAA, GO Annotations indirect mature

microRNAs (12):
mmu-let-7b-5p, mmu-let-7e-5p, mmu-miR-101a-3p, mmu-miR-149-5p, mmu-miR-150-5p, mmu-miR-155-5p, mmu-miR-182-5p, mmu-miR-199a-3p, mmu-miR-214-3p, mmu-miR-29b-1-5p, mmu-miR-342-5p, mmu-miR-709
